Transcription factor: SMAD9 (SMAD family member 9)
Species: Homo sapiens
Database: ChEA3 tissue library, breast
Content: genes co-expressed with the factor in samples of this tissue

Co-expressed genes (300):
NWD2, DNM1P17, TUBB7P, OR3B1P, RP11-529A4.5, RP11-313I2.8, RPL29P29, RP11-232A1.2, OR51G2, RP11-93K22.7, EIF4EBP2P3, KRTAP20-3, RP11-187E13.3, RP11-568G20.2, WI2-88277B6.1, OR2AS2P, HSPE1P1, IRGC, AF146191.8, EPHA10, OR5BQ1P, ATP1B1P1, SPANXN1, OR6C73P, RP11-339D20.1,
RP11-419N10.6, SSMEM1, RPS28P1, ENSAP1, AC008265.2, CDX2, ZNF619P1, SNX9, RP11-497J7.4, RP11-59D5__B.3, DPPA5P1, RP11-320J16.1, OC90, TBC1D3F, TP53TG3E, RP11-1396O13.22, RP11-160C18.5, RP11-788M5.3, OR51A7, OR8B8, PLA2G2F, OR2D3, RP11-560G2.2, RP11-676F20.2, AKR1B1P2,
RP11-747H12.7, OR2AS1P, IGLVI-63, RP13-150K15.1, OR8G2P, RP5-1163L11.2, RP11-414C16.1, SIGLEC28P, POTEB2, BOLA3P2, EI24P4, RP11-266L9.4, RP11-592N21.1, MGAT2P1, GRIN2B, RPL30P10, RPL17P12, KB-226F1.5, RP5-1049N15.2, RP11-453D16.2, OR5J2, TRMT112P4, DNAAF3, OR5B10P, GUCA1C,
REXO1L6P, TUBB8B, RP11-147B8.4, MRM3P1, YTHDC1, HNRNPA1P23, HOXD10, AC009518.3, TRGVA, TP53TG3C, RP11-167P22.4, EIF4BP5, GTF2F2P1, RP11-25I15.1, KCTD9P4, CTD-2033A16.2, RP11-1281K21.2, RP11-766H1.1, RP11-177N22.2, AHCYP7, OR13D1, TP53TG3, RP11-101K23.1, RP11-429P7.1, CTAGE10P,
BORCS7-ASMT, ELL2P4, RP11-382A18.3, RP11-160H12.3, CCNQP1, REXO1L10P, NMB, NFATC2, RP11-494K3.2, PATE1, AC016831.6, RPS6P2, HSP90B3P, TRBV24-1, MTATP6P7, MED15P1, PSMC1P2, CTAGE14P, RP11-113C12.8, RP11-143H17.1, OR51J1, CPLX4, RP11-384C12.1, SMAP2, TPRX1P1,
HNRNPCL4, AC136352.1, RP6-191P20.3, SAGE1, RP11-407P15.1, VN1R3, SPANXN5, RPS27P25, C18orf63, AWAT1, NR1H5P, POTEB, RP11-296O14.1, CYCSP53, GPR78, GLP1R, RP11-606M12.1, CYP2C44, OR2K2, KB-1562D12.2, CYP3A7, PRR30, RP11-432M8.10, CNN2P10, RASSF4,
KRTAP20-1, KIR2DS2, CICP17, RPL12P5, SNX18P10, AP002414.1, XKRX, POTEB3, MRPL57P6, RNF185, RP11-50O21.1, PHB1P16, ALG1L7P, RP11-578F21.3, LYG2, C19orf47, STOX2, RP11-268P4.2, RP11-93K22.1, MTNR1B, TRBV11-1, RBM22P3, RP11-468N14.4, OLFM5P, RP4-724P12.2,
COX6B1P1, NXPE4, CTB-75G16.1, RP11-51L5.3, CPEB3, VIPR2, UQCRFS1P2, RP11-93H12.3, TP53TG3F, OR10T2, HMGB3P13, TOMM20P2, MYMK, TRIP10, SEPTIN7P8, RARRES2P9, RP11-380D15.2, PMM2P1, INMT, UBIAD1, MAP2K1P1, NCAPGP2, APOOP5, MCHR2, RP11-436P7.2,
PHB1P12, TPM3P4, SPATA31E3P, RP11-325K19.2, LA16C-60G3.8, AC005779.2, CTD-2643K12.1, GABRQ, RPL10P14, RP11-420H19.3, AP000351.4, CTB-49A3.1, TUBB8, BZW1P1, SNX18P7, BSX, UBQLNL, RP11-386I14.3, ADAM30, REXO1L2P, TENT5D, RPS24P14, AK9, TFF2, ITGA2B,
CHCHD3P1, CTD-2651B20.4, RP11-307F22.2, RP11-29H23.5, LDHBP2, AHCYP5, RP11-216M21.4, MYL12BP1, NFKBIB, GOLGA8IP, CYP2A7P1, AC079780.3, RP5-859M6.1, CTAGE1, ARL2BPP3, RPS3AP15, RNF215, ZNF350, AP002884.2, RP11-744D14.1, PCNPP3, MTND4LP3, RP11-734J24.1, PRSS38, DUXB,
CTAGE3P, GPAA1P2, OR1AB1P, RP11-228M15.1, RP11-546B8.6, IGLCOR22-1, ACTR3BP3, CICP22, OR5M7P, AGT, VN2R17P, C22orf39, MATCAP2, HNRNPRP1, FAM9B, TRAPPC13P1, DPH3P2, KB-1269D1.8, MTND1P16, USHBP1, RHBDL2, GABRA6, RP11-1348G14.1, ERGIC2, TEX264,
TTC21A, RP11-229M1.2, YIPF3, PRKN, ZNF962P, ASIC4, ARAP2, AC104306.1, PCDHGC5, ANKRD34C, RP11-546B8.1, RP11-277P12.6, REG1CP, ABCD1P5, CTC-527H23.1, MTCYBP4, THAP12P8, Z95704.3, RP11-149F8.4, RP11-174O3.3, RFPL1, PTGER1, AC121251.1, ATP7B, RP11-27G13.4
